positive regulation of chondrocyte differentiation
Danio rerio, Gene Ontology annotations

Any process that activates or increases the frequency, rate or extent of chondrocyte differentiation.

Identifier: GO:0032332
Synonyms: up regulation of chondrocyte differentiation; up-regulation of chondrocyte differentiation; upregulation of chondrocyte differentiation
Parent terms: is a regulation of chondrocyte differentiation; is a positive regulation of cell differentiation; is a positive regulation of cartilage development
Regulates: positively regulates chondrocyte differentiation
Aspect: biological process
Evidence codes: IBA biological aspect of ancestor; ISS sequence or structural similarity

Genes annotated directly (4):
- loxl2a (lysyl oxidase like 2a): involved in, ISS
- loxl2b (lysyl oxidase like 2b): involved in, ISS
- sox5 (SRY-box transcription factor 5): involved in, IBA
- sox9a (SRY-box transcription factor 9a): involved in, IBA
